# chondroitin sulfate biosynthesis

Organism: Homo sapiens
Source: Harmonizome dataset KEGG Pathways
Set type: pathway
Association: protein-pathway associations from curated pathways
Measurement: association by literature curation

The chemical reactions and pathways resulting in the formation of chondroitin sulfate, any member of a group of 10-60 kDa glycosaminoglycans, widely distributed in cartilage and other mammalian connective tissues, the repeat units of which consist of beta-(1,4)-linked D-glucuronyl beta-(1,3)-N-acetyl-D-galactosamine sulfate. (Gene Ontology, GO_0030206)

Genes (17):
- B3GAT1 (beta-1,3-glucuronyltransferase 1)
- B3GALT6 (beta-1,3-galactosyltransferase 6)
- UST (uronyl 2-sulfotransferase)
- B3GAT3 (beta-1,3-glucuronyltransferase 3)
- CHST14 (carbohydrate sulfotransferase 14)
- CHPF (chondroitin polymerizing factor)
- B3GAT2 (beta-1,3-glucuronyltransferase 2)
- CHSY1 (chondroitin sulfate synthase 1)
- CHST13 (carbohydrate sulfotransferase 13)
- DSE (dermatan sulfate epimerase)
- CHST11 (carbohydrate sulfotransferase 11)
- CHST3 (carbohydrate sulfotransferase 3)
- CHST7 (carbohydrate sulfotransferase 7)
- XYLT2 (xylosyltransferase 2)
- XYLT1 (xylosyltransferase 1)
- CHST12 (carbohydrate sulfotransferase 12)
- B4GALT7 (beta-1,4-galactosyltransferase 7)
